Organism: Caenorhabditis elegans
Source: Gene Ontology annotations
Aspect: biological process
Evidence codes: IBA biological aspect of ancestor; IDA direct assay; IEA electronic annotation

Genes annotated directly (4):
- F13E6.2 (Adenylate kinase isoenzyme 5): involved in, IBA
- F38B2.4 (Adenylate kinase isoenzyme 1): involved in, IEA
- let-754 (Adenylate kinase): involved in, IEA; IBA
- ndx-4 (Bis(5'-nucleosyl)-tetraphosphatase): involved in, IDA PMID:11738085

GO term: ADP biosynthetic process
The chemical reactions and pathways resulting in the formation of ADP, adenosine 5'-diphosphate.
Identifier: GO:0006172
Synonyms: ADP anabolism; ADP biosynthesis; ADP formation; ADP synthesis
Parent terms: is a purine ribonucleotide biosynthetic process; is a purine ribonucleoside diphosphate biosynthetic process; is a ADP metabolic process
